Organism: Homo sapiens
Source: ChEA3 tissue library, pancreas
Content: genes co-expressed with the factor in samples of this tissue

Co-expressed genes (300):
R3HCC1L, ZNF484, TULP4, EML5, ZZZ3, TTC21B, PPP4R2, FAM169A, DOP1A, TRIM23, LIN7C, ATP6V1A, ZDHHC17, KDM4C, SPART, ZDHHC21, BIRC6, ZNF132, MSANTD4, SESN1, TRAPPC13, KLHL28, ZNF418, ZNF709, MAP3K4,
FSD1L, ZNF627, ZNF468, ZBTB41, SNX13, ZFAND4, CNTN1, EPB41L5, CASD1, SLC10A1, TMEM232, UBE3A, RGPD8, HCFC2, GXYLT1P4, PALS2, GPBP1, HECTD1, HERC1, ZNF525, ZNF24, NLGN1, CCNT1, ZNF28, ZNF615,
DMXL1, SKIC3, APPBP2, ZNF322, ZNF441, RNF180, ATF2, HELQ, ZNF304, METTL14, ZNF197, UBE2W, FAM135A, ZNF460, FBXO38, VPS13C, NAA30, USH2A, MIB1, RANBP6, ZNF510, FBXL4, RLF, PPP2R1B, FAN1,
ANKRD46, RALGAPA1, ZNF548, SMAD5, TBC1D19, FNIP1, FBXL5, GC, LIG4, GCC1, PTEN, ZNF227, RELCH, RP11-557J10.3, VPS54, ZYG11B, SMU1, DYRK1A, THAP9, ARHGAP5, TENT5A, ZNF81, MYNN, CHIC1, SCAMP1,
THUMPD3, C1QTNF3-AMACR, LPGAT1, FOCAD, CAND1, NBAS, ING3, RGS22, TRPC1, ZNF329, RP11-407N17.3, MARCHF7, SLC25A51, MFSD8, ASXL3, KBTBD6, LCORL, MIER3, EXOC8, CNTN3, ZNF799, GZF1, GALNT13, HAPSTR1, STXBP5L,
GXYLT1P3, DNAJB14, ZNF417, ZNF181, RANBP2, LNPK, RGPD6, ARMCX1, NECAP1, ATRNL1, PHTF1, ZNF483, AP5M1, TOGARAM1, CYLD, TVP23B, MATR3, ZNF461, ZNF678, CEP97, ZNF776, SETX, PAK3, ULK4, KATNAL1,
NOL4, MTMR7, MIS12, STAM2, ZNF570, ZMYM2, SNX14, MEI4, UBR1, MAP3K15, IBTK, SLC71A1, PARG, TMEM170B, PPP1CB, SLC25A12, ARMH4, SP4, PRKAR1A, SCG5, BBS9, TTC3, MTMR9, ZDBF2, ZNF624,
HMGCLL1, ZNF79, SLC16A9, PRKCE, KCNAB1, TRMO, SOCS4, DCUN1D4, USP45, SPATA7, BTBD3, NUP58, SLC7A14, TMEM184C, PTAR1, ZNF451, FSTL5, SAR1A, SLAIN1, ZBTB6, SMAD4, FBXL3, TP53BP1, GRIA2, RAB33B,
CPEB3, ATP10D, PDK4, PDE4D, PRPF39, ZNF35, ZNF845, PTK2, RAB21, ZNF518B, SPAST, PAM, NBEA, SUCO, ZNF772, EDEM3, C9orf72, ZBTB10, PPP4R3B, ZNF354C, PJA2, ZNF625, CLASP2, PCDH17, SNURF,
ADGRV1, FAM171B, RP11-1415C14.4, IMPA1, HECTD2, KIAA0232, FBXO30, COG3, GPR180, CSNK1G1, KLHL11, MED23, ANO5, LMBRD2, FNDC3A, ABHD17B, ZNF141, KAT14, RAB3GAP1, PCDHAC1, COPB1, TRPM7, DMXL2, HSPA13, SCFD1,
BTAF1, ZFP30, NSUN6, RP11-20I6.1, ZNF420, ZNF253, PEG3, ZNF568, LYSMD3, POLR2M, ZNF189, NAPB, PTPN4, RFK, AFTPH, ELF2, AQP4, NEU1, EAF1, SLC39A9, WDR47, PAFAH1B1, RDH11, SLC30A9, ENPP4,
ABCB1, ASNSD1, SPOPL, MAP2K4, SLC9C1, ZFY, NAP1L2, KIF21A, ZNF721, RNF139, UBR3, RP11-113D6.10, PIK3C2A, ACMSD, GNPDA2, CACUL1, ARHGAP12, CDS2, TASP1, RAB3GAP2, RCAN3, TMEM263, SEC22C, ZNF415, KCNB2

Transcription factor: ZNF491 (zinc finger protein 491)
